# estradiol benzoate

Organism: Homo sapiens
Source: DSigDB
Evidence: PubChem bioassay activity

Targets (7):
- AR (androgen receptor): Ratio Potency (uM) 0.535378 uM; Potency 1.3333 uM; Potency 3.378 uM; Ratio Potency (uM) 4.25266 uM
- ATM (ATM serine/threonine kinase): Potency 17.7828 uM
- ESR1 (estrogen receptor 1): Potency 0.0007 uM; Ratio Potency (uM) 0.001027 uM
- GMNN (geminin DNA replication inhibitor): Potency 29.8554 uM
- MAP1LC3A (microtubule associated protein 1 light chain 3 alpha)
- NR3C1 (nuclear receptor subfamily 3 group C member 1): Potency 6.007 uM
- TDP1 (tyrosyl-DNA phosphodiesterase 1): Potency 12.9953 uM; Potency 14.581 uM
